FEZF1 (FEZ family zinc finger 1)
Homo sapiens, DoRothEA, low-confidence levels D and E

Confidence scale: A (highest, curated) to E (lowest, predicted from motifs or co-expression)

Confidence E, positive mode of regulation (427):
CLP1, FERMT2, ALK, IGFLR1, CEP83, USP44, NEUROD4, FAM131B, HSF2, SHISA6, ZNF772, ABCG1, CDKN1A, NSD1, DIP2A, COMMD3-BMI1, GFER, CAMK2G, ACSL1, TXLNA, PJA1, GTSE1, COBL, ZNF227, AMH,
MYEF2, ABI2, ATR, TNFAIP1, EOMES, MTBP, EPHA4, NAP1L5, WDR5, OSBPL5, TMEM252, EMG1, NRIP2, HS6ST3, TMEM115, RETREG1, CDHR5, FILIP1, NEIL2, TJP1, THPO, PLCB1, DOT1L, PHLDB1, MEI1,
ATG9B, SLC6A4, TNNI2, HMGN1, PGRMC1, ARHGAP29, BRD2, PPFIBP1, ERGIC1, GGA1, ACKR5, MAP2K2, UBA5, TAF9B, TCF4, KIFAP3, TEAD4, SMPX, THAP3, MS4A6A, ZNF613, TPD52L3, CHMP7, TSGA10, FPGS,
MGAT4C, SPARC, TMEM260, CD36, PARS2, ESYT2, DKK2, KCNIP4, PDAP1, C3orf36, NELFCD, RNF26, HECTD1, PSENEN, PI4KB, MYT1, FN1, CD53, CD83, CST9L, SLC28A1, ITSN1, ZRANB3, CAMTA2, SLC37A4,
SHH, ADAM32, FTO, PXN, BCOR, SPHKAP, MITD1, MDFIC, DEFA6, OGFOD2, GKAP1, ZNF85, UBR4, ABCA10, TSKU, ADAMTS13, UNC5D, BSPRY, SPCS3, CSRP1, RNASE4, PDCD4, HIGD1A, IL16, NSUN4,
AGRP, FLNB, CYP2F1, FNDC9, PTPN4, DIABLO, H2BC5, OR51I2, SNX21, DENND5A, IL26, GTF3C4, ESRP1, DTX2, KIF1A, TIMM13, EHF, FAM111B, NSUN6, CASP12, CCDC187, FHDC1, CMIP, HNRNPU, ACP7,
ANO4, NAA38, SLAIN1, CD1C, DCTN5, LURAP1, PALLD, IKZF3, TJAP1, RCCD1, UTP4, MBNL1, FKBP9, WNK1, SEMA3D, CPAP, ACKR2, COMMD1, DCBLD2, TNFSF12, HDAC6, GNL1, RASL11A, GHR, HNRNPL,
SETSIP, LRRC20, SLC10A7, BARHL2, KATNIP, MAD2L1, SVIL, C19orf47, PALB2, MAP3K2, COMTD1, CELF2, GOLM1, CHI3L2, TES, PLPPR1, DDHD1, RAPGEF4, ITGAL, NFU1, KIAA0753, MST1R, DSTYK, EFR3A, BLM,
HIF3A, PREPL, MARCHF6, RBM33, MOGS, PTPN1, GLUD2, EBF4, PDZD4, SEC16B, OR8H3, TBCE, CFLAR, GCOM1, PPIP5K2, CDKL3, SPIN2A, HS3ST5, R3HDM1, CDON, KRT13, CUL9, SMAP2, APTX, PPP2R2D,
LENEP, SLC1A5, TTF1, PFKFB2, HSD17B4, NREP, MAP2K5, SDF4, SLC22A6, BAZ2B, HSPA4, ITIH1, LRBA, IDO2, NDRG1, SETD2, FBP1, PEA15, EPCIP, MAPKBP1, HBS1L, MYLK2, MFSD2B, HTR1E, SMYD4,
BIRC7, MAGEB18, BFSP1, TNFSF12-TNFSF13, CHAC2, OR10T2, KLRD1, ITGB5, PLA2G2A, PKIB, GJB4, MAPDA, PTPRN, CDHR1, BBS4, RETSAT, AMZ1, TFAP2A, PDE4D, CLDN14, ZNF235, MX1, SLC35H1, PECAM1, U2AF1L4,
NRG3, DCHS1, TMCC1, STAT5A, C21orf58, ZNF202, DOCK5, C3orf52, GEM, TOP1MT, AOPEP, COPS7B, SNX11, NUSAP1, ATP5IF1, PPP1R12B, SIGLEC5, CYLC1, COMMD3, GNB5, SON, RAB3C, TTC39A, SIGLEC7, GREB1,
STYXL1, NOL6, ISCA1, LIN37, ANKRD1, GNLY, RERE, POLE, CD5, MID2, SDAD1, DYM, BATF2, VOPP1, FBXO32, PMVK, EHD1, LEMD3, CHAF1A, AR, CLU, PAK1, ARHGAP9, NTS, CCDC68,
CLEC2B, DMRTA1, GALNT15, PDE6G, TP53, PSMB8, FCHO2, SEC13, SLIT2, VPS36, ACSBG2, NKD1, TTC23L, LRCOL1, CBLB, ANKRD31, HDAC9, RANGAP1, WNT2, SLC22A10, GRSF1, A2ML1, SERTAD4, FCRL5, DDX31,
NCK2, TPM2, SPDL1, SULF1, IRF4, WDR55, DNAL1, NPAS1, ANG, CD59, DYNLT5, FGD1, POLR1F, RECK, SLC6A14, BMAL2, STAM, LEP, CAB39L, ALDOA, EIF3H, CNRIP1, USP16, ITFG2, TELO2,
PLIN5, ELOA, SLC47A1, ARSF, NDOR1, OR5P3, ZBTB20, EIF4E3, NAT16, TMEM139, INAVA, ZNF638, BBS12, CLDN2, ANKS4B, MIOS, TP53BP1, KIF3A, CMTM5, CNTNAP2, EEA1, TCTN3, ARMH4, MAGED2, SELENOP,
WDR83, OR2T1, SMYD3, ZNF385B, DNAJC12, CD2BP2, PPP5C, TNKS, CFAP299, RALYL, LRG1, SMAD7, LPAR1, ADORA3, MYOZ1, ATRIP, ZIC4, NOA1, CPEB1, SLC16A7, METTL4, LIMCH1, MAD2L1BP, SRCAP, MOV10,
RGS5, FUBP1
